Organism: Rattus norvegicus
Source: Gene Ontology annotations
Aspect: biological process
Evidence codes: IBA biological aspect of ancestor; IDA direct assay; IEA electronic annotation; IMP mutant phenotype; ISO sequence orthology

Genes annotated directly (13):
- Adcyap1 (adenylate cyclase activating polypeptide 1): involved in, IDA PMID:18198219
- Arhgef7 (Rho guanine nucleotide exchange factor 7): acts upstream of or within, ISO
- Drd2 (dopamine receptor D2): acts upstream of or within, ISO
- Gabbr1 (gamma-aminobutyric acid type B receptor subunit 1): involved in, IMP PMID:12218349
- Ghrh: acts upstream of or within, ISO | involved in, IDA PMID:10579333; IDA PMID:6130528; ISO
- Ghrhr: acts upstream of or within, ISO | involved in, IMP PMID:23825127; IEA
- Ghrl (ghrelin and obestatin prepropeptide): involved in, IDA PMID:10604470; IBA; IEA; ISO
- Itsn1 (intersectin 1): involved in, IMP PMID:16874303
- Kiss1 (KiSS-1 metastasis-suppressor): involved in, IDA PMID:17532794
- Oga (O-GlcNAcase): involved in, IMP PMID:12242036
- Selenot (selenoprotein T): involved in, IMP PMID:18198219
- Serp1 (stress-associated endoplasmic reticulum protein 1): acts upstream of or within, ISO
- Sstr5 (somatostatin receptor 5): involved in, ISO

GO term: positive regulation of growth hormone secretion
Any process that increases the frequency, rate or extent of the regulated release of growth hormone from a cell.
Identifier: GO:0060124
Parent terms: is a regulation of growth hormone secretion; is a positive regulation of peptide hormone secretion
Regulates: positively regulates growth hormone secretion
